GO term: 2-methoxy-6-polyprenolphenol 4-hydroxylase activity
Species: Rattus norvegicus
Database: Gene Ontology annotations
Description: Catalysis of the reaction: 2-methoxy-6-(all-trans-polyprenyl)phenol + 2 reduced [2Fe-2S]-[ferredoxin] + O2 + 2 H+ = 2-methoxy-6-(all-trans-polyprenyl)benzene-1,4-diol + 2 oxidized [2Fe-2S]-[ferredoxin] + H2O.
Identifier: GO:0120538
Parent terms: is a oxidoreductase activity, acting on paired donors, with incorporation or reduction of molecular oxygen, reduced iron-sulfur protein as one donor, and incorporation of one atom of oxygen
Aspect: molecular function
Evidence codes: IEA electronic annotation; ISO sequence orthology; ISS sequence or structural similarity

Genes annotated directly (1):
- Coq6 (coenzyme Q6 monooxygenase): enables, IEA; ISS; ISO
